ZNF837 (zinc finger protein 837)
Homo sapiens, ChEA3 tissue library, hematopoietic

Content: genes co-expressed with the factor in samples of this tissue

Co-expressed genes (300):
CCDC106, TRIM28, U2AF2, ATP5PBP5, SMARCD1, FBXL19, NELFB, PPP6R1, SCAF1, KHSRP, MAZ, PTBP1, YWHAEP5, MTA1, TELO2, LMNB2, DAZAP1, SENP3, RPL30P13, SDF4, ZNF768, TMEM102, PRPF19, SNRNP70, TRAF7,
ZNF619P1, PSMD3, ZBTB12, HMGN1P19, SCRIB, EEF2, PRRC2A, B3GALT6, PRR12, NACC1, NEURL4, SBF1, DGCR2, PFKL, SPDEF, SF3A2, RBM42, RAVER1, USP5, ANAPC2, AKT1, ZNF524, CSNK1G2, UBTF, PKN1,
ATAD3A, GANAB, CLUH, CHTF8, MTA2, CENPB, SREBF2, HNRNPUL1, LMNB1, EIF5A, SSBP4, H2AX, ACADS, ZBTB22, MCM2, NRBF2P4, PM20D1, INTS1, CEP131, DCAF15, ZFAND2B, TMEM259, RALY, ZNF598, DDX54,
HNRNPUL2-BSCL2, ERF, BLTP2, LRFN4, ILF3, LYL1, SART1, PCYT2, CLPTM1, EIF4G1, RPS2, TCAF1P1, NCLN, TSEN34, ARHGDIA, RP11-82O19.2, NOP9, KDM5C, SLC52A2, ABHD16B, IDH2, CAPN15, SLC16A6P1, CTU1, HNRNPL,
PFN1, PPP1R9B, TMEM250, TTLL12, SURF4, GJD3, CHST11, ACTN4, KLF16, SEC61A1, CCAR2, HMGA1, RPL6P8, FLII, ANKRD63, CTB-50L17.10, EEF1E1-BLOC1S5, CHERP, ATXN2L, SNX18P25, GNB1, RPL13, ATP13A1, MRPL12, PHRF1,
HNRNPUL2, LRP5, MYPOP, TLE5, BTBD2, TOR2A, HSFX2, PIEZO1, TOMM40, ADAT3, ESRRA, NOP53, IZUMO4, WDR5, NUMA1, CSK, GSK3A, CALM3, WDR24, ABHD17A, FMC1-LUC7L2, NDOR1, AP3D1, UBE2M, TSC22D4,
CORO1B, HDAC11, UPF1, MOGS, SRRT, SMARCB1, INPPL1, ELK1, ZNF865, ZNF777, HSF1, APH1A, SLC4A2, CFL1, CIC, CTC-281F24.5, SGTA, PCNX3, RP11-665E10.5, LZTS2, ESYT1, BAG6, RP11-326A19.5, RCC1L, PEX5,
ABL1, RPL28, ZDHHC8, ATP2A3, EIF4A3, DPP7, BOP1, FASN, AP1B1, HDGF, SEPTIN9, DNM2, MLC1, ARHGEF2, INO80E, MGAT4B, DHX37, HNRNPM, LRRC45, TMEM129, CPTP, UBE2S, EIF4A1, LSS, CCDC85B,
SF3A1, FUS, PPP1R12C, DVL1, TAOK2, GYG1P3, USP19, C1QBP, FADS2, SPINDOC, FBXW5, CLCN7, YKT6, RANGAP1, MED16, NUP210, RP11-958N24.1, SH3BP5L, OGDH, VARS1, GRAMD4, LRRC59, ZMIZ2, UNC13D, MVD,
ZNF75BP, ATRN, GRK2, ZNF316, YBX1, TBC1D29P, CPSF1, MLLT1, MAF1, SCYL1, CNOT3, SNAPC2, PCBP1, SPN, MYH9, CAPN1, LMF2, WDR18, ZNF653, FREY1, UBA1, CBX8, RAC3, TUBB, HNRNPK,
SLC38A10, SYMPK, PPAN-P2RY11, HNRNPA0, TLN1, MSN, ZC3H7B, RP11-393B14.2, RECQL4, ISOC2, CLSTN1, SREBF1, BBS12, KIFC1, EIF4H, AC002310.11, USF2, VCP, IRAK1, RAI1, RPS2P5, RPP25, NCOR2, TP53I13, SLC39A7,
HCFC1, KCNAB2, GNB2, TPRN, EIF3B, PPP6R2, USP20, GNAI2, FBLN2, NUCB1, ACADVL, EGFL7, CYC1, PIP5K1C, YWHAG, RAB40C, CARM1, PRADC1P1, SND1, POLR2A, POLDIP2, RP11-5A19.5, TMUB1, DGKZ, ISY1-RAB43
